Organism: Mus musculus
Source: Gene Ontology annotations
Aspect: molecular function
Evidence codes: IBA biological aspect of ancestor; IEA electronic annotation; ISO sequence orthology; ISS sequence or structural similarity; TAS traceable author statement

Genes annotated directly (3):
- Etfdh: enables, IEA; ISS; IBA; ISO
- Aifm2 (apoptosis-inducing factor, mitochondrion-associated 2): enables, ISS; IBA; IEA; ISO
- Aifm1 (apoptosis-inducing factor, mitochondrion-associated 1): enables, TAS PMID:10913597

GO term: electron-transferring-flavoprotein dehydrogenase activity
Catalysis of the reaction: a ubiquinone + reduced [electron-transfer flavoprotein] = a ubiquinol + H+ + oxidized [electron-transfer flavoprotein].
Identifier: GO:0004174
Parent terms: is a electron transfer activity; is a oxidoreductase activity, acting on the CH-NH group of donors, quinone or similar compound as acceptor
